Organism: Homo sapiens
Source: Harmonizome dataset Klijn et al., Nat. Biotechnol., 2015 Cell Line Gene Expression Profiles
Set type: cell line
Association: gene-cell line associations by differential expression of gene across cell lines
Measurement: gene expression by RNA-seq

High expression (768):
CFAP251, RAET1G, RHOV, CRTC3, CASP9, TGFBR1, OGDH, C1orf74, RAET1E-AS1, ALOX12B, CES3, MORN3, BAG1, IMMP2L, ADIRF-AS1, ADIRF, RAP1GAP2, MPP2, CLIP1, EPPK1, USP43, PXDC1, RPUSD1, RASL10B, MAP7,
SP6, AVPI1, MAST4, CHMP1B, SLC7A5, TTC39C, TACC2, TRIM17, FAM156A, CELA2B, PTP4A1, RAB4A, SLC3A2, BEGAIN, SDF2L1, MINK1, L1CAM, USP8, RIMKLB, PWWP2B, SH3RF1, ZNG1A, UBE2M, MOB3B, STK17A,
RTL10, SPECC1, KLF4, SLF1, ANKRD9, TRAPPC2B, ADSS1, ZNF524, RDH13, NRG4, PHLDB3, STOX1, ATP1B3, RAB40C, CTNNA1, EEF2K, ENO3, HSPBP1, ITPR1, TMOD3, ZNF367, ZNF865, U2AF2, MOCOS, WFIKKN1,
ID3, CPS1, LYPD3, SOX15, GPATCH3, TMED4, UBALD1, PTGS1, PPP1R12C, HSPA1L, ATP5IF1, SLC25A28, WWOX, EML2, NAPRT, RHOB, CRIP1, MYO5C, FIGNL1, PSMA2, SMOX, CMTM4, ADAMTSL4, ZFYVE19, ITPRIPL2,
LTB4R2, LITATS1, IPPK, NR4A2, MESP1, ATP11A, ARPIN, SYT12, EFNA1, PLEKHH1, CSNK1E, LCAT, YBX3P1, B3GALT4, GNB1L, GLDC, JAG2, RNF167, CYSRT1, SHMT1, SEC61G, NR4A3, MRPS17, MORN1, PITPNM1,
ZNF784, SCARB1, MAT2B, UNC45A, ZNF579, CALHM2, THOC3, ZNF547, BANP, CHP1, MIR3936HG, MMRN2, LMTK1, UFD1, RNF19A, POLD2, LRP11, COX14, GABPB1-IT1, URB1, MRC2, ZNF304, MBLAC1, NDUFA2, ZBTB45,
SNRPD3, RMDN3, GNB5, HINT1, NKPD1, DUSP16, SFN, TLE3, TMEM238, TREX2, LOC100130547, FASTKD4, ATOH8, DNAJC17, DLGAP1-AS1, DPH1, TRIM28, TGM1, METRNL, SPTSSA, PTEN, TMEM191A, PIK3C2B, ZBTB4, CLTB,
BICDL1, ZNF462, TSEN34, FBXO2, UNG, AAGAB, LOC286190, HPDL, PCLAF, KCP, DUSP1, ZNF446, MFN2, EML2-AS1, RAB42, LOC124685, KLHL36, KIF13A, BZW1, MIR3661, MIR3610, RPL4, CPE, DUSP2, CDC45,
RBBP8, ECI1, ISOC2, TMED3, SSH3, DSP, ESS2, TENT5A, PIEZO1, MIR3615, RPL28, SPINT1, SDF2, CDC42BPG, CSRP1, ALOXE3, MIR2110, DDT, IGF1R, SNN, EMC9, PPP1R13L, PURB, HSPA1B, MNMIP1,
DDTL, ABHD17B, MSLN, MIR4657, GRAMD1C, KRT80, CIDEB, FIZ1, COASY, DLG5, BTBD3, CCND3, ANKRD65, PICK1, SLC12A4, ADGRG6, SIK1, HSPA1A, PLEKHH3, PSMA4, PI4K2A, TRAF7, WHRN, ABTB1, ATAD1,
GRHPR, THAP7, ESRRA, SH3GLB2, NME3, GMCL1, ZSCAN5A, C9orf85, SMAD6, MROH6, MAP2K1, PRDX5, SIVA1, TTLL5, FABP5, LYSMD4, URGCP, FANK1, BSCL2, DST, RPLP1, ATG2A, CFAP157, CHML, RAB20,
HYAL1, TYSND1, BRD8, TAS1R3, DHRS4L2, GRAMD2A, PSCA, INPP5K, TRAFD1, SPIRE2, TXNRD2, LZTS2, METTL26, JDP2, IDH3A, ZNF787, SNX33, CDC42SE2, GHITM, SNAPC5, INPPL1, OSBP2, PPP1R15B, TRAM1, DGCR6L,
LACTB2, PLCH2, LOC100289580, HSPA2, CD101, RPS5, RPP25L, TARS3, DBT, RHOF, MTHFS, GTF2A2, COQ6, CHRNE, ZNF544, GABARAPL1, LY6K, CDKN2AIP, LIPE, SLC30A1, MROH1, CHMP2A, DLD, ITGA1, ZDHHC12,
SCCPDH, LOC391322, XPR1, C9orf163, HMGN3-AS1, UBE2MP1, SPHAR, GPR157, LRRC45, PITX1, SEC11A, COL17A1, LTC4S, ST20-MTHFS, TRPV4, GM2A, CIAO2A, OAS1, SMAD2, ZNF552, ARHGDIB, KIF1C, LINC01311, HR, TPRA1,
PAWR, HNRNPUL2-BSCL2, LOC100131132, CCDC120, LMTK2, TGFBRAP1, SNRPA1, ULK3, MIR4722, TPD52L1, AKTIP, BAG3, RNF111, GRAMD1B, EGFR, ZNF584, MED31, CIB1, OPHN1, BCR, LTB4R, RPS17, MAFK, ZDHHC23, COG5,
PLCD3, FAM86B3P, NADSYN1, ARHGEF19, HGSNAT, PSMD9, DDX56, AQP3, CD14, AP4E1, MAPKBP1, TMEM120B, HEATR5A, LATS2, AGAP11, UBE2S, GDPGP1, TSSK2, RARG, PDE3B, SMIM12, CHMP1A, S1PR5, DHTKD1, MT1X,
PAK6, ZWILCH, GPCPD1, C1QTNF6, CSKMT, PRMT7, PTRH1, DLG2, CRY1, CPTP, PTGFRN, ECH1, CLMB, CFL1P1, DUSP11, EPN1, COQ9, GFER, ALDH2, PC, UBE2B, LRFN4, NOP9, LOC100128653, FXYD3,
MRPL42P5, CD55, LINC00987, USP50, SWI5, DGKA, LRRC1, EFHD2, TNFSF13, HSPBAP1, TOGARAM2, IVD, MIR4754, GDPD5, CAMK2G, VPS13D, HBP1, COMMD4, NDUFB11, CNFN, COQ8B, DIAPH1, TNFSF12-TNFSF13, CLK3, RHPN1,
PRSS27, SPHK1, MGAT4A, CACNB2, MKNK1-AS1, MKNK1, ELMO3, CDK2, HEXIM1, LOC100130705, ASB7, DMPK, LOC100129518, TNS4, ALDH7A1, TBC1D2, LAPTM4A, TRAF3IP3, WNT9A, CHCHD1, MIR3655, SLC25A1, PINK1, BABAM2-AS1, FEM1B,
SLC22A5, HDDC3, GABPB1-AS1, ZNF543, MYL6, CHMP5, ARHGEF4, TNFAIP1, CNPY2, ATP6V1E1, DPY30, MAPK9, AIFM2, ROGDI, FAM53B, SGPP1, CITED2, TNK1, NHS, PLCB3, SYNGR3, CLDN7, SPSB3, LANCL2, LOC100288181,
SMC1A, ALG1L1P, NDUFB6, NOXO1, SPIDR, MRPL40, SULT1A2, MAP3K6, ZSCAN5B, MAP3K8, JMJD7-PLA2G4B, KIF28P, LOC100132240, TPST2, NEURL1B, HERC4, ACADVL, ADAM15, HAGHL, ZNF274, RABGGTA, LOC100129534, ZNF587B, ZNF385A, SGK1,
SYBU, ACSF2, LGALS3BP, JMJD7, SEMA3B, PER1, CRIPT, MT1F, IDI2-AS1, WDR55, OIP5, OSTF1, MAPK1, MRPS11, PRDM15, ERCC3, SFXN1, WDR37, MYO1C, FADS3, FRAT2, NUDCD2, ZNF211, PRC1, SLC38A7,
IMP3, ERF, LOC338667, TINCR, RNASET2, SERINC2, PARD6G-AS1, HARS2, ENO1-AS1, KCNN4, FOS, CASKIN1, B4GALT1, PRDX1, HPS6, PRRG2, PTK6, SACK1G, RABEP2, ENTPD7, HS6ST1, ZNF8, OTUD1, BICD2, CARD14,
TMEM79, STAC2, TPRG1L, TMTC2, FURIN, RNPEP, MCRIP2, HAGH, COX6A1, SLC5A10, ZBTB7B, HSPA4L, SOX13, TESK2, CCDC17, CAMK2N1, PLEKHA5, PRICKLE3, CSRP2, NUDT22, KMT5C, NAA10, ADK, SPINT2, PRR34,
GALNT2, ATF3, FBXO44, TANC1, RILP, MRAP, RNF10, BLOC1S2, TNK2-AS1, PIGA, CHAC2, PCMTD1, ZNF324B, MORF4L1, PDLIM5, ANKRD13D, FAM110A, PRR34-AS1, RBKS, GFOD2, RAB35, JOSD1, TM4SF1, ATP11C, EPAS1,
TXNDC17, DUT, CHTF18, TPBG, SLC12A6, CRIP2, UQCRQ, MRPL41, ZCCHC2, SLC25A11, SNHG9, AGO2, CCDC106, ZNF598, LOC100130746, DBI, DYNC2I2, CEACAM19, PLEKHG3, MIGA2, MATK, TFAP2A, TEDC1, DCST2, ARHGAP21,
PLA2G4B, VMA22, CELSR2, L2HGDH, SRPK2, NUBP2, NR4A1, ETFA, LDLRAP1, LOC401010, MYO19, PDE4D, MYH14, CAPN1, PROM2, PHOX2A, TANGO2, ADHFE1, M1AP, FBXO46, ARHGEF16, TEKTIP1, NDFIP2, AGTRAP, URGCP-MRPS24,
C15orf40, TTC23, NUMA1, CLPX, NDUFV2, TPRN, SLC49A4, TOP3B, SH3YL1, NCBP3, RPL30, DNAJC16, NDUFB8, FAM184A, C1orf122, CCDC61, GSTO2, SIPA1L1, RPLP0, RAD51C, TBC1D9B, WIPF1, GUCD1, MTF1, BAD,
OIP5-AS1, ARPP19, TRIM41, MICAL3, EGFL7, KRTCAP3, TRIM62, ITPRIP, CENPBD2P, PHKG2, DYNLT3, HMG20B, GATA2, BAHD1, AKAP9, AGPAT2, IK, KCTD3, COQ10A, LYPLA2, BSDC1, ISG15, UQCRBP1, ARRDC1, MYO9A,
KIAA0825, PEX26, CPT2, PKN2, PKM, VCP, FZD6, SIN3A, MIF-AS1, CTBP2, TLCD1, RPS6KA2, MRPS24, ROM1, PYGL, GDAP1, ERG28, MLXIPL, TRPS1, ZMYND19, MYORG, MIF, URB1-DT, USP15, CHST3,
C12orf57, TMC7, SLC22A4, WDR91, AUNIP, CWF19L1, DNAJC6, FXR2, H2AJ, FGFR3, PPCS, PLD2, PHLPP2, CFAP206, KTN1, PNPLA8, UPK2, ZNF749

Low expression (803):
MAFG-AS1, MIR3198-2, RBAK, USP42, NUP50-DT, ZNF627, CBX5, ZNF708, ZNF12, GARS1, RNF216, KLF2, TMEM192, TMPRSS5, DCP1B, WDFY1, SNORD51, RP9, URI1, ARMCX6, RALA, PCTP, PMS2CL, POLR1F, TTC17,
ARMCX3, COPB1, PLCD4, COPS7B, FLJ42351, FAM32A, CCNB3, CBARP, LOC100507373, TNFRSF13C, ZNF507, KBTBD2, XXYLT1, ARMCX3-AS1, POTEF, TRAK1, SMIM7, SCAMP1, TOMM22, TRDMT1, ZC3H6, ANKRD53, SLC26A5, SPATC1L, SMARCAL1,
ST3GAL3, TACC1, MAGED1, CSTPP1, ADGRL1, FBXO36, ATP6AP1L, BTBD2, LOC100129931, RAP2A, SLC35E1, DPY19L3, RAP1GDS1, DEPP1, STK16, CDK13, CUL3, ZNF430, THBS4, CCDC92, PHF14, NT5C3A, FBXW8, STRADB, ZNF841,
SEPTIN7, SETD4, BRWD3, CLCN5, PYCR1, LOC401052, SUMO1, SCG5, ZNF564, IFNGR2, TLR9, MIEF1, EPS15L1, SPATA7, CACNB4, SLC30A9, AXIN2, VPS41, ZNF195, SLC12A5, PLEKHA8, NF2, NOL4L, TBC1D14, HMGXB4,
PIGU, ZNF850, SDAD1, HTR2B, FARSB, HMGN5, TMEM106B, CMTM7, DNAJC15, ACAA2, PCDHB9, CARF, ARSK, COX19, CERS2, ZNF827, EIF2AK1, ASTN2, SLC13A3, CERT1, COPS8, POLR3GL, HNRNPDL, RBPMS, LOC100505991,
KRCC1, DYNC1LI1, APOBEC2, PPM1K, RFT1, INO80D, LARP7, SPRY1, ZNF876P, VEZF1, CD99L2, ZMAT5, STK11IP, SNX13, BET1L, CCNI, DPY19L1P1, ELAVL1, EIF3D, YAE1, CBX3, RNF216P1, DZIP3, ZNF608, FAM167A,
SLC19A1, EIF1B-AS1, ADD1, RAD23A, RCBTB1, MFSD8, SLC35B4, PTCH2, ANKRD34A, SNX32, MKRN2, PPP1R7, TRAF6, MSANTD2, ARCN1, MIR573, TTLL1, AVL9, RAC1, HERPUD2, KCNMB4, EPHA4, FIP1L1, NIM1K, GPR62,
DDX6, ZNF493, ATG12, KCNQ1OT1, MEIG1, PCBP4, SEC24D, SH3KBP1, MEX3A, TRAK2, PRKCA, CIRBP, ARHGAP9, GRIP2, KIF9-AS1, GNPDA2, NCBP2, BCL2, KBTBD4, TM9SF4, INTS15, PPP1R15A, TMEM8B, FANCF, WIZ,
GDF11, TNFSF13B, SOX4, FAM220A, RNF2, MINAR1, EIF3B, ZNF738, KXD1, PAQR3, MTCH2, RGS5, USP47, FUT2BP, INSR, POFUT2, SERHL, USPL1, C11orf65, CABP7, FYRD1, MIR4321, NFE2L3, MTERF4, RBPJ,
XRCC5, ZNF254, SEC13, THAP9-AS1, HCG18, SPON2, CCDC174, NAP1L4, LOC642441, RWDD2B, SAXO4, VPS11, MARK4, CRACD, POLDIP3, TMX4, ST3GAL5, SYTL2, CLYBL, C11orf58, STARD3NL, C19orf12, VN1R1, PLEKHO1, EMC3-AS1,
ABCC4, SUGP1, CPPED1, ELMOD2, LPXN, PAPSS1, AIMP2, CDC16, MIR4743, LOC100129033, LOC100506679, FKBP14, AIMP1, NKAPD1, HPS4, TLR1, IL17RD, CAPRIN1, ZSCAN30, STK11, GPSM3, FUT8, SATB2, BAG4, ZNF557,
UPRT, PROCA1, DPYSL2, ADAMTS6, GNA13, PANX1, LURAP1L, ZNF136, PRMT2, BMP2K, UFM1, RHBDD1, UTP4, TFIP11, RANBP3, FLACC1, MT-ATP6, BTBD10, ZNF3, APLF, LOC100506606, R3HDM4, ZNF678, AZI2, HDAC9,
PRKACA, SMARCAD1, TCN2, FBXL12, DDX10, ZNF621, NFYA, CKAP5, PGGT1B, HGD, JAK3, EEPD1, IQGAP2, RP9P, CYP20A1, DCP1A, VPS37D, KLHL8, KLHL12, CD79A, UNC13A, PPIL3, FAM193A, PPIP5K2, C1QTNF3,
ATG4B, MORC3, LOC100289097, MT-ATP8, PTPRG-AS1, NUP42, PLCB1, PRR29, GNA12, TRIM36, INTS9, CAMK2D, ZNF527, BHLHE41, LOC100129924, MYADML2, DDA1, PCDHB10, LOC644936, CEP89, LOC100506551, SRP72, ARFGAP3, MEIOC, TENT2,
DPH3, COXFA4, PPFIA3, XPO4, KANK3, ANTXR2, NR2F1, IDS, TEF, MICU2, FAM149B1, NDUFV3, CRCP, FLJ44635, TGIF2, TBC1D5, CRY2, ZNF585B, ARID5A, WNK4, PELI1, MCM3AP-AS1, CHD1, CSTF3, GAR1,
AMBRA1, MTMR2, RNF25, SLC1A1, SLC43A1, ATIC, MMAA, POC5, CCDC112, RAG1, PIP4P2, PKNOX1, FABP6, PSMD1, SIRAL1, DPY19L1, DAP, GUF1, FASTKD2, PAAF1, ALKBH8, FAM20A, BRSK2, EIF3G, MAD1L1,
LRRCC1, UBE4A, HAS3, ORAI2, ABRAXAS1, RBAK-RBAKDN, PBDC1, KCTD6, ZNF506, ELP3, KLHL18, LOC283335, ZNF300, SLC23A1, FUT8-AS1, TCF3, SGPP2, PES1, LSM5, WDR12, TMEM169, ACTB, GPATCH1, ZNF862, TTYH3,
RABL3, FNBP4, SEC62, FAM53A, STT3B, PPP2R3C, RBM5-AS1, ARFIP1, CYCS, SMARCE1, SRRD, MMD, HIPK2, ARNT, ZFHX2, POLR3C, SERHL2, NUP160, ERLIN2, DIS3, MADD, SPRY4, CWC15, PLRG1, INHBE,
ZNF266, RBM5, S1PR2, ZNF699, USP16, OLFM2, TOLLIP, TMEM44, LOC100506548, CCT6B, CWC27, ARL14EP, TM9SF2, TCF4, MEF2B, CARM1, DOK1, POLR2B, ARHGEF7, USP46, ZNF383, RAB5A, FAM171A1, UAP1L1, RAD18,
CTSO, NSRP1, SNORA71B, FCHO1, GIGYF2, THOC5, CCDC13, LRTM3, USP40, GET4, ETV1, VAMP4, CREB1, ACO2, POPDC2, DGKZ, POP4, YWHAH, PMS2, KIF3C, TSG101, AMH, DNAAF5, KDELR2, CHID1,
BOC, LHFPL2, WIPI2, NOTCH4, TRIM24, LOC100127974, SPRED1, DGAT2, WDR36, SGTA, FTL, PTPMT1, GTF2H1, MT-TL1, BACE1-AS, ABHD13, SKA3, SUPT20H, WBP4, TAF1D, GEMIN2P2, PIK3R1, LARGE1, ZNF197, TBC1D15,
EXOC1, SCRN1, C19orf44, SNORD14B, TRIB2, TMEM225B, LAMTOR3, ABI2, ZBTB49, TPST1, ANKRD31, FMNL3, UGDH, MCPH1, POLR3H, PACRGL, RBM44, DEPTOR, MFSD2A, PDE6D, ANKMY2, GLOD4, JCAD, ADGRA2, GTF2F2,
ARHGEF6, LDLRAD4, PCGF3, ST3GAL2, MSRA, RAB8A, INTS12, SH3BGRL, TRAPPC10, SAE1, ZNF101, UFSP2, LINC00526, SPARCL1, SCAF4, FAHD2CP, TMTC4, POLK, ZBED4, RNF214, ZNF516, ZNF202, DESI2, LOC100652768, USO1,
N4BP2L2, HOMEZ, MT-TG, SH3BP2, SLC29A4, BAP1, INTS6L, LYRM1, EIF3M, RAD17, ZNF177, NEIL2, NOP58, CCDC73, KANSL1L, NDUFS3, PDS5B, TAX1BP1, RETREG2, NAA15, CTSC, P2RY11, FEM1C, XAB2, ASH2L,
IFITM10, RPSA2, ETV5, AKAP8, SLC9B2, ASIC1, HOXB9, CEP295, KCNAB1, LOC100131655, LONRF1, TMEM131, AP1M1, ZMYM3, CCNJ, SNORA8, GSTM1, CARS1, ALG11, KMT2A, CHAMP1, UTP3, SSR3, C4orf46, ZNF775,
ZKSCAN5, KBTBD8, RFC1, RRP1, GPAT2, HPX, U2AF1, TP53RK, NR3C2, FZD7, TAF10, LRP12, GTF2E2, HSD17B11, CTR9, LOC100128416, SIDT2, GLT8D1, ARRDC3, MIR637, HAUS3, HIP1, C19orf38, PPP6R2, TTYH2,
SMARCA4, ZNF441, ZBTB12, RYBP, MT-TH, DOCK7, SNORA71A, LRRC37A3, ICA1L, DCUN1D4, ZNF408, RPP14, CRAT, COG3, BRD4, UTP11, MAPRE2, YJU2, DET1, ZNF117, L3MBTL2, LIX1L, DRC8, ATPSCKMT, STX18,
SYNE3, NUFIP1, CLCN3, TGDS, CCDC15, TRMT10A, TRIM69, KDM4D, TIMM10B, DIS3L2, SCMH1, ALMS1P1, FAHD2A, ZNF574, SEC14L1P1, CCDC146, ZEB1, ZCWPW2, PPP2R5B, SLC38A5, HJURP, SMARCD1, ILK, DOCK4, ZNF559,
SEPTIN2, UTP14C, RIOK2, PAK2, GSTM4, CSNK2A1, STK39, GRB10, TMEM205, ABR, AP3B1, STEAP2, MYEOV, BCS1L, ZC3H7B, GPBP1, STT3A, AMZ1, PEX5, ZNF772, LY75-CD302, FAM76B, QRICH1, TNKS, SCFD2,
SUGP2, ASPHD2, MTREX, SNORA14B, KIAA0232, MED4, KANSL3, TRA2A, TADA3, SSBP2, PDCD6IP, COX20, FAM43A, TANGO6, MAK16, RHOQ, METAP1D, ZCWPW1, AKAP11, LOC100288778, DNAJC3, PTPN9, SCARF2, TMEFF1, MAGED2,
TICAM2, TMA16, CCZ1B, PTPN23, CYB5R3, DNAJC25, GPRASP1, SYP, FBXO7, EIF4G2, CCDC82, NUP54, SEC22C, HPS3, C6orf52, GNG7, RRP15, THSD1P1, MX2, FBXL13, SLC46A3, CELF5, MIR570HG, CEP41, SNORA26,
GRIN2D, NOAZFP, LAPTM5, ZNF449, RRP7A, NAMPT, ELAC1, ZNF143, LMOD1, KLRA1P, NUCLEOLIN, NUDT9, TNFRSF19, ORC2, CAB39, PPP2R2A, NUP50, PPP3CB, RTN4RL2, LINC01465, LOC100507033, NAT10, LOC100507283, UBP1, DISP1,
DCAF15, SNORA40, SRD5A1

Gene list: MS751
disease: epidermoid carcinoma (cervix primary) (Cell Line Ontology, CLO_0007878)
